Therapy-related Acute Myeloid Leukemia
Homo sapiens, Rat Genome Database disease ontology annotations

A neoplastic disorder caused by cytotoxic cancer therapy (chemotherapy, immunotherapy, or radiotherapy) and arising from a multipotential hematopoietic stem cell.

Identifier: DOID:9005515
Synonyms: t-AML
Parent terms: is a acute myeloid leukemia
Evidence codes: IAGP association of genotype and phenotype; IEP expression pattern

Genes annotated directly (4):
- BCL2L10 (BCL2 like 10): susceptibility, IAGP PMID:24047476
- GSTT1 (glutathione S-transferase theta 1): susceptibility, IAGP PMID:17367411
- KLF1 (KLF transcription factor 1): IEP PMID:12417757
- RUNX1 (RUNX family transcription factor 1): IAGP PMID:9763573
